Organism: Arabidopsis thaliana
Source: miEAA, NPInter mature

microRNAs (3):
ath-miR5021 ath-miR5658 ath-miR774b-5p

microRNA set: GRF5
